Set: RPLF
Species: Escherichia coli K-12
Database: Enrichr library PPI Hub Proteins
Set type: proteins that physically interact with the named protein or belong to its complex
Resource: http://amp.pharm.mssm.edu/X2K

Genes (184):
infB priC PGLH yihI glpX cmoA lysA yfjF kdsA PURS tilS hemW PYRC2 ftsZ mutH PSEB fdhE glyQ nudK rppH argH hscA aspA cheA yceD
fumD groS serA osmY argD glpQ fecI gadE pnp glcD ilvA mdh guaB dapD THYX ybjX yoeA yfaL yiiS KPSE hypE xthA dnaB ycgZ panC
ypjB ispU fliK argG fbaA der recB hscC atpD PPNK moeA rnr ubiA PYCA lpxA hisB MOEA2 tig rplB ansA ydaY trmB pgi ycgL NEUB2
ribB entB smpB yfcD yobA KTRA rbn rluC metK prs fliM fabF nrdB recA rplS psuG rnpA plsX era folB tyrS rpoA purM gapA dapA
pheA FLHF slyD pheS iscS CTSE trpB UXAA' rplD sspB GNE gpsA yfdS asd fabZ ilvC yecA mdtC lpxD rlmN trpE fliG argC yebG rlmB
fumC dmlR hemB deaD rplJ rpmA hsdM dld minE argF fabH bglX dnaX hisG pgk moaD CFBPC aroB flhB rpnB glnA metA yfiF nusA plsB
FDXB CHUB pta lysC fre wcaA pepA ybeZ PSEI rnc rplW eutT acpS alkA ymgA ribD ybcJ PSEA pyrG dnaK KATA ruvB cbpA clpA fcl
fliS lysS flgD fruB carA rluB fliN spoT phoP
